Organism: Aspergillus nidulans FGSC A4
Source: Gene Ontology annotations
Aspect: molecular function
Further genes annotated only to more specific terms: 326
Evidence codes: IEA electronic annotation

Genes annotated directly: enables, IEA (4):
ANIA_03779 ANIA_06251 ANIA_08204 ANIA_10010

GO term: pyrophosphatase activity
Catalysis of the hydrolysis of a pyrophosphate bond (diphosphate bond) between two phosphate groups.
Identifier: GO:0016462
Parent terms: is a hydrolase activity, acting on acid anhydrides, in phosphorus-containing anhydrides
Child terms with annotated genes: endopolyphosphatase activity (2); acylphosphatase activity (1); exopolyphosphatase activity (2); inorganic diphosphate phosphatase activity (2); dinucleotide phosphatase activity (3); phosphoribosyl-ATP diphosphatase activity (1); diphosphoinositol-polyphosphate diphosphatase activity (3); bis(5'-nucleosyl)-tetraphosphatase activity (3); coenzyme A diphosphatase activity (3); nucleoside diphosphate phosphatase activity (5); ribonucleoside triphosphate phosphatase activity (301); DNA 5'-adenosine monophosphate hydrolase activity (1); mRNA 5'-diphosphatase activity (1); bis(5'-adenosyl)-hexaphosphatase activity (1); bis(5'-adenosyl)-pentaphosphatase activity (1); nucleoside triphosphate diphosphatase activity (6); ADP-ribose diphosphatase activity (1); bis(5'-adenosyl)-triphosphatase activity (1); isoprenoid diphosphate phosphatase activity (1); DNA-3'-diphospho-5'-guanosine diphosphatase activity (1); mRNA 5'-triphosphate monophosphatase activity (1); 5'-(N(7)-methyl 5'-triphosphoguanosine)-[mRNA] diphosphatase activity (1); 5'-(N(7)-methylguanosine 5'-triphospho)-[mRNA] hydrolase activity (1)
